Combined immunodeficiency with granulomas and/or autoimmunity due to RAG defect
Homo sapiens, Orphanet rare diseases and associated genes

A rare, genetic, non-severe combined immunodeficiency disease characterized by immunodeficiency (manifested by recurrent and/or severe bacterial and viral infections), destructive noninfectious granulomas involving skin, mucosa and internal organs, and various autoimmune manifestations (including cytopenias, vitiligo, psoriasis, myasthenia gravis, enteropathy). Immunophenotypically, T-cell and B-cell lymphopenia, hypogammaglobulinemia, abnormal specific antibody production and impaired T-cell function are observed.

Identifier: ORPHA:157949
Parent terms: is a Rare immune disease with inflammatory bowel disease; is a Genetic immune deficiency with skin involvement; is a Non-severe combined immunodeficiency; is a Immune deficiency with skin involvement

Associated genes (2):
- RAG1 (recombination activating 1): disease-causing germline mutation(s), PMID:18463379
- RAG2 (recombination activating 2): disease-causing germline mutation(s), PMID:18463379
